Gene set: nrl
Organism: Homo sapiens
Source: Harmonizome dataset GeneRIF Biological Term Annotations
Set type: biological term
Association: gene-biological term associations from literature-supported statements describing functions of genes
Measurement: association by literature curation
neural retina leucine zipper. This gene encodes a basic motif-leucine zipper transcription factor of the Maf subfamily. The encoded protein is conserved among vertebrates and is a critical intrinsic regulator of photoceptor development and function. Mutations in this gene have been associated with retinitis pigmentosa and retinal degenerative diseases. [provided by RefSeq, Jul 2008] (NCBI Entrez Gene Database, 4901)

Genes (6):
CRX, FIZ1, KAT5, NR2E3, NRL, PDE6A
